# Pneumonia

Organism: Homo sapiens
Source: DisGeNET, all sources
Class: Disease or Syndrome

Score 0.3 or more (54):
IL1B, CXCL1, CCL2, CCL11, IKBKB, IL18, ITGB2, CCL17, IFNG, IL6, IL13, IL17A, MYD88, TLR4, TNF, IL33, TGFB1, HMOX1, IL4, CSF2, CXCL5, SIRT1, PARP1, CCL24, AHR,
CXCR2, AGT, CASP1, CD40LG, IL6ST, MYLK, SPP1, TNFRSF1A, EGR1, CXCR3, PF4, POMC, CCL8, CCL19, TNFRSF1B, CCR2, ABCF1, CCR1, CCR6, IL1R1, IL2RB, IL5RA, CXCL9, CCL4, CCL7,
CCL20, CX3CL1, IL1R2, CCR9

Score 0.1 to 0.3 (137):
- IL1A (interleukin 1 alpha)
- ICAM1 (intercellular adhesion molecule 1)
- CXCL2 (C-X-C motif chemokine ligand 2)
- IL1RN (interleukin 1 receptor antagonist)
- ADRB2 (adrenoceptor beta 2)
- MUC2 (mucin 2, oligomeric mucus/gel-forming)
- C3 (complement C3)
- CFTR (CF transmembrane conductance regulator)
- ITGA4 (integrin subunit alpha 4)
- SLC11A2 (solute carrier family 11 member 2)
- REG3A (regenerating family member 3 alpha)
- CCL22 (C-C motif chemokine ligand 22)
- ELANE (elastase, neutrophil expressed)
- FER (FER tyrosine kinase)
- FOXP3 (forkhead box P3)
- NFKB1 (nuclear factor kappa B subunit 1)
- SFTPC (surfactant protein C)
- SFTPA2 (surfactant protein A2)
- CR2 (complement C3d receptor 2)
- ICOS (inducible T cell costimulator)
- ADA (adenosine deaminase)
- BTK (Bruton tyrosine kinase)
- JAK3 (Janus kinase 3)
- NFKB2 (nuclear factor kappa B subunit 2)
- PRKCD (protein kinase C delta)
- RAG1 (recombination activating 1)
- CARD11 (caspase recruitment domain family member 11)
- ACADVL (acyl-CoA dehydrogenase very long chain)
- ACP5 (acid phosphatase 5, tartrate resistant)
- ACTA1 (actin alpha 1, skeletal muscle)
- CFB (complement factor B)
- CASP8 (caspase 8)
- CD19 (CD19 molecule)
- MS4A1 (membrane spanning 4-domains A1)
- CD81 (CD81 molecule)
- LRBA (LPS responsive beige-like anchor protein)
- CRP (C-reactive protein)
- CD55 (CD55 molecule (Cromer blood group))
- ACE (angiotensin I converting enzyme)
- DNAH5 (dynein axonemal heavy chain 5)
- DNMT3B (DNA methyltransferase 3 beta)
- GAA (alpha glucosidase)
- GABPA (GA binding protein transcription factor subunit alpha)
- DRC4 (dynein regulatory complex subunit 4)
- GFI1 (growth factor independent 1 transcriptional repressor)
- HMGB1 (high mobility group box 1)
- IRF8 (interferon regulatory factor 8)
- IFNGR1 (interferon gamma receptor 1)
- IL2RG (interleukin 2 receptor subunit gamma)
- IL5 (interleukin 5)
- IL7R (interleukin 7 receptor)
- CXCL8 (C-X-C motif chemokine ligand 8)
- IL10 (interleukin 10)
- LIG4 (DNA ligase 4)
- LTBP3 (latent transforming growth factor beta binding protein 3)
- MBL2 (mannose binding lectin 2)
- MPO (myeloperoxidase)
- NFE2L2 (NFE2 like bZIP transcription factor 2)
- PNP (purine nucleoside phosphorylase)
- NPHS1 (NPHS1 adhesion molecule, nephrin)
- SERPINE1 (serpin family E member 1)
- PTPRC (protein tyrosine phosphatase receptor type C)
- RAG2 (recombination activating 2)
- RANBP2 (RAN binding protein 2)
- RMRP (RNA component of mitochondrial RNA processing endoribonuclease)
- RPGR (retinitis pigmentosa GTPase regulator)
- RYR1 (ryanodine receptor 1)
- SFTPD (surfactant protein D)
- SGCG (sarcoglycan gamma)
- SMARCD2 (SWI/SNF related BAF chromatin remodeling complex subunit D2)
- SPAG1 (sperm associated antigen 1)
- SRP54 (signal recognition particle 54)
- STAT3 (signal transducer and activator of transcription 3)
- TERT (telomerase reverse transcriptase)
- TTR (transthyretin)
- SCGB1A1 (secretoglobin family 1A member 1)
- WAS (WASP actin nucleation promoting factor)
- ZAP70 (zeta chain of T cell receptor associated protein kinase 70)
- OFD1 (OFD1 centriole and centriolar satellite protein)
- DNAH11 (dynein axonemal heavy chain 11)
- TNFSF12 (TNF superfamily member 12)
- UNC119 (unc-119 lipid binding chaperone)
- ZBTB24 (zinc finger and BTB domain containing 24)
- CCNO (cyclin O)
- TCIRG1 (T cell immune regulator 1, ATPase H+ transporting V0 subunit a3)
- SLC9A6 (solute carrier family 9 member A6)
- SLC35A1 (solute carrier family 35 member A1)
- NPC2 (NPC intracellular cholesterol transporter 2)
- TNFRSF13B (TNF receptor superfamily member 13B)
- DNAAF11 (dynein axonemal assembly factor 11)
- NIPBL (NIPBL cohesin loading factor)
- DNAH1 (dynein axonemal heavy chain 1)
- DNAI1 (dynein axonemal intermediate chain 1)
- STK36 (serine/threonine kinase 36)
- OSTM1 (osteoclastogenesis associated transmembrane protein 1)
- IL21R (interleukin 21 receptor)
- NME8 (NME/NM23 family member 8)
- ZMYND10 (zinc finger MYND-type containing 10)
- HYDIN (HYDIN axonemal central pair apparatus protein)
- DNAAF5 (dynein axonemal assembly factor 5)
- RNF125 (ring finger protein 125)
- CCDC40 (coiled-coil domain 40 molecular ruler complex subunit)
- ODAD2 (outer dynein arm docking complex subunit 2)
- DNAAF2 (dynein axonemal assembly factor 2)
- SLC35C1 (solute carrier family 35 member C1)
- CHD7 (chromodomain helicase DNA binding protein 7)
- NSMCE3 (NSE3 component of SMC5/6 complex)
- CFAP298 (cilia and flagella associated protein 298)
- SELENON (selenoprotein N)
- DCLRE1C (DNA cross-link repair 1C)
- DNAI2 (dynein axonemal intermediate chain 2)
- DOCK8 (dedicator of cytokinesis 8)
- ODAD4 (outer dynein arm docking complex subunit 4)
- DNAL1 (dynein axonemal light chain 1)
- RSPH3 (radial spoke head 3)
- CFAP300 (cilia and flagella associated protein 300)
- DRC2 (dynein regulatory complex subunit 2)
- RSPH1 (radial spoke head component 1)
- DRC1 (dynein regulatory complex subunit 1)
- ODAD1 (outer dynein arm docking complex subunit 1)
- NLRP3 (NLR family pyrin domain containing 3)
- LRRC56 (leucine rich repeat containing 56)
- TNFRSF13C (TNF receptor superfamily member 13C)
- ODAD3 (outer dynein arm docking complex subunit 3)
- DNAAF1 (dynein axonemal assembly factor 1)
- DNAAF6 (dynein axonemal assembly factor 6)
- DNAAF4 (dynein axonemal assembly factor 4)
- RSPH9 (radial spoke head component 9)
- GAS2L2 (growth arrest specific 2 like 2)
- COPD (Pulmonary disease, chronic obstructive, severe early-onset)
- CCDC39 (coiled-coil domain 39 molecular ruler complex subunit)
- MCIDAS (multiciliate differentiation and DNA synthesis associated cell cycle protein)
- RSPH4A (radial spoke head component 4A)
- DNAAF3 (dynein axonemal assembly factor 3)
- DNAJB13 (DnaJ heat shock protein family (Hsp40) member B13)
- DNAAF19 (dynein axonemal assembly factor 19)
- MUC5B (mucin 5B, oligomeric mucus/gel-forming)

Score below 0.1, mostly text-mined (840):
ALB MAPK14 PPARG IL22 CEL CRK DHFR HIF1A MAPK1 ROS1 TLR2 AIMP2 GRAP2 AHSA1 SLC27A5 RNF19A POLDIP2 PARP9 DECR1 DHPS CXCL10 PIK3CD PTGS2 SFTPB F2R
IL9 MIP PIK3CG VEGFA MYDGF ALOX5 AMBP ANGPT1 CAV1 CYBB IFNA1 IFNA13 MMP9 MT-CO2 GNE SARS1 CD274 TREM1 SARS2 BTBD8 BMP1 CD44 EGFR FOS PRMT1
IFNB1 IL2 MMP12 MUC1 PDE4A PIK3CA PIK3CB PRCP PTGDS CCL5 TIMP1 TP53 SOCS3 BRD4 IL17D PGPEP1 ACE2 IL25 IL27 MIR155 MTCO2P12 ADAM8 AGER AKT1 ALOX15
APOE ARG1 BCL2 CAMP CD86 CCR4 LTB4R CCN2 F2RL1 F3 FCGR2A FOXM1 FOSB FPR1 IL7 INSRR ITGAX JUN JUNB JUND MRC1 NOS2 OSM PLA2G1B PLG
PTAFR RAC1 S100A9 TAC1 TFPI TLR3 VCAM1 SEMA7A NR1I2 NMU RIPK3 SMUG1 ARIH1 IL37 HPGDS MARCHF1 HAMP SIGIRR NOD2 CLEC7A TRPM8 WDR26 TSLP ABCA3 ADORA2B
ALOX12 ANGPT2 APOA1 AQP5 AR STS ALDH7A1 AVP BCHE BDNF TSPO CASP3 CAT RUNX1 CD5L CD14 ENTPD1 CD68 CHI3L1 CCR8 CREBBP CSF1 CTAA1 CTNNB1 CTSG
DEFB4A DNASE1 ELN MARK2 EMP1 FABP4 FCGR1A FCGR3A FOXO3 FLT3LG FPR2 GCLC GPT GPX1 GRN NR3C1 GZMB HP HSPA1A HSPA1B HSPA4 HSPB1 HSPB2 HSPD1 ID2
CCN1 IL2RA IL15 IL16 KNG1 LCN2 LEP LGALS3 LNPEP MCL1 MEFV MMP3 MMP8 MMP13 MT-CYB MUC5AC NFATC2 NFKBIA NOS3 NOTCH1 P4HB PAEP PDCD1 PI3 SERPINB6
PLAU PLD2 MAPK3 MAPK8 PROC PTPN11 RGS2 RPS19 S100A12 CCL3 SDC1 SDC4 CXCL12 SELL SLC12A2 ADAM17 MAP3K7 THBS1 NKX2-1 TLR5 TM7SF2 TNFAIP6 NR2C2 TXN VIP
VTN VWF CXCR4 ARHGEF5 AOC3 TNFRSF25 PER2 SGPL1 TIMELESS HSPB3 TRPA1 LPAR2 HACD1 GDF15 CLOCK HDAC6 NAMPT PLXNC1 UBAC1 CAP1 PROCR CXCL13 SORBS1 MASP2 IRAK3
PTGDR2 KLHL2 NBEAL2 ICOSLG PLA2G15 HAVCR1 IL17C IL17B HSPA14 CLEC1B IL23A TLR9 CPAP ACSS2 ACKR3 CRLF2 SLC52A2 ZC3H12A CD276 ACCS HAVCR2 HSH2D UCN3 IL22RA2 SCGB3A2
HT PWAR1 MLKL LAMA1 MALAT1 MIR182 MIR21 MIR223 MIR511 MIR146B SFTPA1 AD14 DEFB4B LINC02605 ABCA1 AOC1 ADM ADORA2A ADORA3 GRK2 AGRP AKT2 AKR1B1 ANK1 ANXA2
ANXA5 AOAH AOC2 APRT FAS FASLG AQP1 AQP4 ASAH1 ATF3 ATM ATP4A BAAT BAG1 BAX BCL6 BDKRB1 CXCR5 BMP4 BMP6 BRCA1 BRCA2 BST1 SERPING1 C3AR1
C4BPB C5AR1 CALCA CD2 CD28 CD80 TNFRSF8 CD40 CDC42 CDKN2A CEACAM5 CHRM3 CHRNA4 CHUK CIRBP CLCA1 CCR3 CCR7 CMKLR1 CNC2 CNR2 COL4A5 MAP3K8 COX8A CP
CLDN7 CPS1 CSF3 VCAN CST3 CTLA4 CTSK CTSS CUX1 CYLD CYP1A1 CYP1A2 CYP2A13 CYP2B6 CYP2E1 DDT CFD DPP4 DPT HBEGF ECE1 S1PR1 LPAR1 EDN1 EDNRA
EGF SERPINB1 EPHX2 EPO ERBB2 ERG ESAT ESR1 ESR2 ETS2 F2 F8 FABP5 FCAR MS4A2 FCGR2B FCGR3B FCN2 FDPS FES FGF7 FGG FKBP4 FOXF1 FOXD1
FLT3 FXN MTOR FUT2 ACKR1 GAS6 GATA3 GDF2 GHRHR GLA GCLM GOT2 GPR15 GSR GSTM1 GSTP1 GSTT1 GTF2H4 GZMA HCCS SERPIND1 CFH CFHR1 HGF HLA-C
HLA-DPB1 HLA-DQA2 HLA-DRB1 HLA-E NR4A1 HPR HPX HRG HSD11B1 CFI IFNAR1 IGF1 IL10RB IL11 IDO1 IRF4 IRF5 ISG20 ITGA5 ITGAE ITGAV ITGB4 JAK1 KRT19 LAIR1
LAMC2 LCT LGALS9 LIF LPA LSP1 SH2D1A NBR1 MAS1 MCAM CD46 MECP2 MEIS1 MFAP1 MIF NR3C2 MMP2 CD200 MPP1 MSMB MT-CO1 MYH11 NCF2 NCF4 NEO1
NFATC3 NINJ1 NPR1 NTF3 NTS OAS3 P2RY1 P2RY6 PEBP1 PRKN PCP4 CDK16 PDE7A POLA1 PECAM1 CFP PGF PHB1 SERPINA1 PLA2G2A PLA2G4A PLA2G5 PLAT PLCL1 PLD1
POR CTSA PTPA PREP PRKACG PRKAR1A PRKCA PRSS2 PSMD12 PTGER3 PTGER4 PTGS1 PTX3 RAC2 MOK RAP1B RARA RARB PLAAT4 RASA1 REN RENBP RIT1 RNASE2 RNASE3
RORA RRBP1 S100A1 S100B SAA1 SAA2 SAA3P SAFB SAT1 ATXN7 SCT CCL13 CCL18 CCL21 SDC2 SELP SELPLG SETMAR SFRP5 SGK1 SHBG SHH PMEL SLC5A1 SLC8A1
SLPI SMPD1 SMPD2 FSCN1 SOD2 TRIM21 SSRP1 ST2 STAT1 SYK TAGLN TBXA2R ZEB1 TRBV20OR9-2 PPP1R11 TEK TFRC TGFA THBS2 KLF10 TIMP3 TNFAIP3 TNNI3 CRISP2 TRAF1
TRAF5 TRPM2 TTF1 TNFSF4 TYMS UGCG UROD VASP VCP VDR VHL VIM TRPV1 WNT5A ZFP36 ST8SIA4 FOSL1 MIA PLA2G6 FOXN1 ST11 PIK3R3 IKBKG PIAS1 SOCS1
PDE5A BECN1 RNGTT RIPK1 TNFSF14 TNFSF10 TNFRSF6B TNFRSF11A SOCS2 SPHK1 BTRC USP13 MAP3K14 ARTN GPRC5A CLDN2 CLDN1 SMC3 EXO1 SCAF11 ARHGEF2 XPR1 MSC S1PR2 CD83
KLF4 SLIT2 ADIPOQ KCNK6 ABCG2 AIM2 GGPS1 IL27RA PTGES PPP6R2 SART3 HDAC9 AREL1 TLK1 MRC2 RBM8A ABCB6 LRPPRC RTN3 CCL26 KLF2 NOD1 FST ATG7 PRDX4
SIVA1 ARID3B IVNS1ABP PDPN POSTN CELF2 CXCR6 SIX2 GIPC1 TRAF3IP2 CYSLTR1 JTB MORF4L1 IMMT LILRB4 WWP2 FSTL1 PSIP1 POLG2 CILK1 TPX2 PHLPP2 MPRIP SULF1 PES1
SEC14L2 PADI4 LY96 OSBP2 IBTK MOXD1 PTPN22 FGF21 SLC17A5 LATS2 SND1 CHIA NAAA SIGLEC8 STK39 CCDC22 DROSHA PYCARD TBK1 CARD10 IL19 TBX21 IL20 MBL3P GP6
BPIFA1 TLR8 TRPV2 DCDC2 ISYNA1 NELFCD RTEL1 FXYD5 IL20RA WNT4 SMOX EGLN1 CRLS1 FEV TUG1 SLC52A1 USE1 PBK GSDMB IL36G LTB4R2 SPHK2 RLFP1 PGLYRP4 CD248
CEMIP ABHD6 SEMA6A CFAP97 EPG5 NLRC4 SCAF1 TRPV4 VSIR IFIH1 SEMA4A P2RY12 AIDA PINK1 CDK15 MPPE1 UBE2Z WNK4 COLEC11 MMP28 MUL1 TIPE2 TUT7 MAP3K19 DNAJC5
SLC2A10 JAM3 ITCH ASCC2 SPZ1 RETNLB MCEE DUOXA1 ESAM NLRP12 MTSS2 CLEC6A HTRA3 IL17F BUD23 TIRAP BATF2 DCD TWIST2 RNF19B IL17RE IL31RA TRIM69 PIWIL4 PLEKHA7
TICAM1 PTPRVP PPM1K CBLL2 NLRP6 PGAM5 PIKFYVE TRIM65 FBXO15 PRSS55 SPESP1 LCLAT1 NEAT1 OR10A4 CLEC9A PIGW H3P44 IL31 RTL1 MYO18A MIR100 MIR122 MIR125A MIR127 MIR141
MIR146A MIR150 MIR15A MIR17 MIR193A MIR197 MIR199A1 MIR199A2 MIR20A MIR200B MIR200C MIR23A MIR24-1 MIR27A MIR29C MIR34B MIR17HG MIR326 MIR370 PLF WG MIR455 MIR636 CRPPA C20orf181
VIM2P DIP MIR1246 MIR1247 LINC01672 OCLN SNHG16 MICA LOC102723996 HAGLROS IRAIN LARP1BP2 RNU6-392P H3P42 H3P10

UMLS: C0032285
